microRNA set: DNA-templated viral transcription (GO:0039695)
Species: Homo sapiens
Database: miEAA, GO Annotations indirect mature

microRNAs (7):
hsa-let-7a-5p, hsa-let-7b-5p, hsa-let-7c-5p, hsa-miR-149-5p, hsa-miR-25-3p, hsa-miR-505-3p, hsa-miR-93-3p
